GO term: meiotic nuclear membrane microtubule tethering complex
Species: Xenopus tropicalis
Database: Gene Ontology annotations
Description: A nuclear membrane protein complex which connects the nuclear outer and inner membranes together, and links links the nuclear lumen to cytoplasmic microtubules during meiosis.
Identifier: GO:0034993
Synonyms: LINC complex; LInker of Nucleoskeleton and Cytoskeleton complex; SUN-KASH complex
Parent terms: is a nuclear membrane microtubule tethering complex; part of microtubule organizing center attachment site
Aspect: cellular component
Evidence codes: IBA biological aspect of ancestor; IEA electronic annotation

Genes annotated directly (3):
- syne3 (spectrin repeat containing, nuclear envelope family member 3): part of, IEA; IBA
- kash5 (KASH domain containing 5): part of, IEA; IBA
- syne4 (spectrin repeat containing nuclear envelope family member 4): part of, IEA

Genes annotated directly: part of, IBA (4):
- clmn (calmin)
- sun1 (Sad1 and UNC84 domain containing 1)
- sun2 (Sad1 and UNC84 domain containing 2)
- XB5868338 (provisional ortholog of Sad1 and UNC84 domain containing 3)
